# metanephric glomerular capillary formation (GO:0072277)

Organism: Mus musculus
Source: miEAA, GO Annotations indirect mature

microRNAs (16):
- mmu-let-7b-5p
- mmu-miR-149-5p
- mmu-miR-219a-5p
- mmu-miR-223-3p
- mmu-miR-29a-3p
- mmu-miR-29b-1-5p
- mmu-miR-340-5p
- mmu-miR-344d-3p
- mmu-miR-344e-3p
- mmu-miR-362-5p
- mmu-miR-369-3p
- mmu-miR-374b-5p
- mmu-miR-410-3p
- mmu-miR-466b-3p
- mmu-miR-466c-3p
- mmu-miR-466p-3p
